# Pleuropulmonary blastoma

Organism: Homo sapiens
Source: Enrichr library Rare Diseases GeneRIF ARCHS4 Predictions
Set type: genes associated with a disease
Resource: https://www.ncbi.nlm.nih.gov/gene/about-generif

Genes (200):
ACVR2B ADNP ANAPC1 ARHGAP11A ARID2 ARL5A ASPM ATAD2 ATAD5 AURKB BARD1 BAZ1B BEND3 BLM BRIP1 BUB1 BUB1B CAND1 CARMIL1 CBX5 CCDC14 CCNA2 CCNB1 CCNB2 CDC25A
CDC6 CDCA2 CDK1 CENPE CENPF CENPU CHEK1 CIP2A CKAP2 CKAP2L CKAP5 CLSPN COL4A3 CPSF2 CSE1L DCP2 DEK DEPDC1 DEPDC1B DHFR DIAPH3 DLGAP5 DSC3 DSP DTL
ECT2 EIF2S3 ENAH ESCO2 ESRP1 EXO1 EZH2 FANCD2 FANCI FBXO5 FUBP1 FXR1 G2E3 G3BP1 GAN GEN1 GINS1 GINS2 GMPS HAUS6 HEATR1 HELLS HJURP HLTF HMGB1
HMGB3 HMMR HNRNPA1 HNRNPU HSPD1 IGF2BP1 IGF2BP3 IPO5 KIF11 KIF14 KIF15 KIF20B KIF23 KIF4A KLHL23 KNTC1 LARP4 LARS1 LRP6 LRPPRC MAD2L1 MCM10 MCM3 MCM4 MCM8
MELK MGA MGARP MIB1 MKI67 MMS22L MND1 MSH2 MTA3 MYH10 MYOC NAA15 NASP NBAS NCAPD2 NCAPG NCAPH NDC1 NOC3L NPM1 NSD2 NUCKS1 NUF2 NUP153 NUP155
NUP205 NUP43 NUP50 NUP58 NUSAP1 ORC1 PAICS PANK3 PARPBP PAWR PCLAF PCM1 PCNA PIK3C2A PLK4 POLA1 POLQ PPAT PRC1 PRKDC PRPF40A PSIP1 PTPN13 QSER1 RAD21
RAD51AP1 RAD54B RANBP2 RFC3 RIF1 RRM1 SALL4 SERBP1 SGO2 SKA1 SKA2 SKP2 SLC16A1 SLC4A11 SMAD5 SMARCC1 SMC2 SMC3 SMC4 SMC6 SRPK1 STRBP SUPT16H SYNCRIP TEX15
TFAM TICRR TIMELESS TMEM97 TMPO TMTC3 TOP2A TOPBP1 TPR TPX2 TRIM24 TRIM33 TRIM59 TTF2 TTK U2SURP UHRF1 USP37 VRK1 WDHD1 WDR76 XPO1 XRCC2 XRCC5 ZGRF1
